Organism: Homo sapiens
Source: MSigDB 2026.2.Hs, Human Phenotype Ontology

Members (23):
AMER1 ANKH CA2 CLCN7 CSF1R CTNNB1 DHCR24 FBXO22 FERMT3 GJA1 IKBKG KARS1 LRP5 LRP6 MITF OSTM1 PLEKHM1 PTDSS1 SLC4A2 SNX10 TCIRG1 TNFRSF11A TNFSF11

Gene list: HP_OSTEOPETROSIS
Osteopetrosis. Abnormally increased formation of dense trabecular bone tissue. Despite the increased density of bone tissue, osteopetrotic bones tend to be more fracture-prone than normal. [https://orcid.org/0000-0002-0736-9199]
Exact source: HP:0011002
